Organism: Homo sapiens
Source: Harmonizome dataset GO Biological Process Annotations 2023
Set type: biological process
Association: gene-biological process associations from curated gene annotations
Measurement: association by literature curation

Genes (11):
- AKR1C3 (aldo-keto reductase family 1 member C3)
- CALCR (calcitonin receptor)
- IL6 (interleukin 6)
- GHRHR (growth hormone releasing hormone receptor)
- IL1RN (interleukin 1 receptor antagonist)
- SOX30 (SRY-box transcription factor 30)
- TNF (tumor necrosis factor)
- IL10 (interleukin 10)
- GOT1 (glutamic-oxaloacetic transaminase 1)
- PDCD7 (programmed cell death 7)
- ADAM9 (ADAM metallopeptidase domain 9)

Set: response to corticosteroid
Any process that results in a change in state or activity of a cell or an organism (in terms of movement, secretion, enzyme production, gene expression, etc.) as a result of a corticosteroid hormone stimulus. A corticosteroid is a steroid hormone that is produced in the adrenal cortex. Corticosteroids are involved in a wide range of physiologic systems such as stress response, immune response and regulation of inflammation, carbohydrate metabolism, protein catabolism, blood electrolyte levels, and behavior. They include glucocorticoids and mineralocorticoids. (Gene Ontology, GO_0031960)
Link: http://amigo.geneontology.org/amigo/term/GO_0031960
